microRNA set: Klhl20
Species: Mus musculus
Database: miEAA, miRTarBase mature

microRNAs (2):
mmu-miR-17-5p, mmu-miR-340-5p
